DINALINE
Homo sapiens, DGIdb

Targets (4):
- AR (androgen receptor): DTC
- ATAD5 (ATPase family AAA domain containing 5): DTC
- NPC1 (NPC intracellular cholesterol transporter 1): DTC
- RAB9A (RAB9A, member RAS oncogene family): DTC
